Organism: Mus musculus
Source: CellMarker 2.0
Tissue: Anorectal junction
Condition: normal

Marker genes (1):
- Krt8 (keratin 8): experiment (PMID 33980830)

Cell type: Glandular rectal epithelial cell, Anorectal junction
Papers: A stem cell population at the anorectal junction maintains homeostasis and participates in tissue regeneration. Nature communications 2021 (PMID 33980830)
